GO term: mitochondrial double-strand break repair via homologous recombination
Species: Caenorhabditis elegans
Database: Gene Ontology annotations
Description: The repair of a double-strand break in mitochondrial DNA in which the broken DNA molecule is repaired using homologous sequences.
Identifier: GO:0097552
Synonyms: mtDSB repair via homologous recombination
Parent terms: is a recombinational repair; is a mitochondrial double-strand break repair
Aspect: biological process
Evidence codes: IBA biological aspect of ancestor

Genes annotated directly (1):
- mre-11 (Double-strand break repair protein mre-11): involved in, IBA
